# LGALS3BP

Organism: Homo sapiens
Source: Harmonizome dataset Pathway Commons Protein-Protein Interactions
Set type: interacting protein
Association: protein-protein associations from low-throughput or high-throughput protein-protein interaction data
Measurement: association by data aggregation

lectin, galactoside-binding, soluble, 3 binding protein. The galectins are a family of beta-galactoside-binding proteins implicated in modulating cell-cell and cell-matrix interactions. LGALS3BP has been found elevated in the serum of patients with cancer and in those infected by the human immunodeficiency virus (HIV). It appears to be implicated in immune response associated with natural killer (NK) and lymphokine-activated killer (LAK) cell cytotoxicity. Using fluorescence in situ hybridization the full length 90K cDNA has been localized to chromosome 17q25. The native protein binds specifically to a human macrophage-associated lectin known as Mac-2 and also binds galectin 1. [provided by RefSeq, Jul 2008] (NCBI Entrez Gene Database, 3959)

Genes (1274):
A2M, AAK1, AAMP, ABCD3, ABHD10, ACACA, ACADM, ACAT1, ACOT8, ACOX1, ACP1, ACP2, ACTA2, ACTB, ACTBL2, ACTG2, ACTL6A, ACTN1, ACTN4, ADAR, ADGRE5, ADNP, AGL, AGO1, AGO2,
AGO3, AGRN, AHCY, AHNAK, AHSA1, AIFM1, AIMP1, AIMP2, ALB, ALDH18A1, ALDH1B1, ALDH2, ALDH3A2, ALDH9A1, ALDOA, ALDOC, ALPP, ALYREF, AMFR, AMPD1, ANAPC1, ANK2, ANKFY1, ANP32A, ANXA1,
ANXA2, ANXA4, ANXA5, ANXA7, AP2A1, AP2B1, AP2M1, APMAP, APOB, APOBEC3B, ARF1, ARFGEF2, ARG1, ASAH1, ATG16L1, ATG3, ATG4A, ATG4B, ATG7, ATP1A1, ATP1A2, ATP1B3, ATP2A2, ATP4A, ATP5F1A,
ATP5F1B, ATP5F1C, ATP5MG, ATP5PO, ATP6AP1, ATP6V1G2, ATXN2L, AURKA, AURKB, AZGP1, AZI2, BAG2, BAG4, BCAP31, BCAS2, BCKDHA, BCL2L2-PABPN1, BEND5, BMP2K, BRIX1, BSG, BTD, BTF3, BTN2A1, BUB3,
C18orf32, C1QBP, C8orf33, CAD, CALCOCO2, CALM1, CALML5, CALR, CAMK1D, CAMK2D, CAMK2G, CAMKK2, CAND1, CANX, CAPRIN1, CAPZB, CARM1, CAT, CAVIN1, CBR3, CBS, CBX1, CCNT1, CCT2, CCT3,
CCT4, CCT5, CCT6A, CCT7, CCT8, CD109, CD14, CD209, CD248, CD276, CD36, CD44, CD82, CD9, CDC37, CDC5L, CDK3, CDK4, CDSN, CEP250, CEP55, CFL1, CHD4, CHLSN, CHMP2A,
CHTOP, CIRBP, CIZ1, CKAP4, CKB, CLIC1, CLINT1, CLN5, CLPTM1, CLTC, CLTCL1, CLU, CMBL, CNN3, COA6, COL5A1, COL6A1, COL8A1, COLGALT1, COPA, COPB1, COPB2, COPE, COPS5, CORO1C,
COXFA4, CPAP, CPS1, CPSF1, CPSF6, CRKL, CRTAP, CRTC2, CSE1L, CSNK1A1, CSNK1A1L, CSNK2A1, CSNK2A2, CSTA, CSTB, CTPS1, CTSA, CTSD, CUL1, CUL2, CUL3, CUL4A, CUL4B, CUL5, CUL9,
CYP2C8, CYP4Z2P, DAP3, DARS1, DAZAP1, DCAF7, DCD, DCUN1D1, DDB1, DDOST, DDR1, DDX1, DDX17, DDX20, DDX21, DDX24, DDX27, DDX3X, DDX3Y, DDX41, DDX5, DENND3, DGAT2L7P, DHX15, DHX30,
DHX36, DHX57, DHX8, DHX9, DKC1, DLAT, DLD, DLST, DNAAF4, DNAJA1, DNAJA2, DNAJB1, DNAJC10, DNAJC13, DNAJC7, DNASE2, DOCK7, DOK1, DOK7, DPF2, DPP7, DROSHA, DSC1, DSC2, DSG1,
DSG2, DSG4, DSP, DST, DUT, DYNC1H1, DYNC1I2, DYNC1LI1, DYNC1LI2, DYNLL1, EBNA1BP2, ECE1, ECH1, ECPAS, EEA1, EEF1A1, EEF1A1P5, EEF1A2, EEF1B2, EEF1D, EEF1G, EEF2, EFTUD2, EGFR, EIF2AK2,
EIF2S2, EIF3A, EIF3B, EIF3C, EIF3D, EIF3E, EIF3F, EIF3G, EIF3H, EIF3I, EIF3K, EIF3L, EIF4A1, EIF4G1, EIF4H, EIF5A, EIF5A2, EIF6, ELAVL1, ELOC, EMC1, ENAH, ENO1, ENO2, EPDR1,
EPPK1, EPRS1, ERH, ERO1A, ERP29, EWSR1, EXOSC1, EXOSC10, EXOSC2, EXOSC3, EXOSC4, EXOSC9, EYS, EZR, F7, F8, FAF2, FAM120A, FAM91A1, FASN, FAU, FBL, FBN1, FBXO22, FBXO6,
FER, FKBP10, FKBP9, FLCN, FLG, FLG2, FLII, FLNA, FLNB, FLNC, FLOT1, FLOT2, FN1, FNIP1, FOLR1, FOXK1, FOXK2, FTO, FTSJ3, FUS, FYCO1, G3BP1, G3BP2, GAA, GABARAP,
GABARAPL1, GABARAPL2, GAK, GANAB, GAPDH, GAR1, GARS1, GART, GBA1, GCN1, GEMIN4, GEMIN5, GFAP, GGH, GIGYF2, GLA, GLB1, GLMP, GLO1, GM2A, GMDS, GMPPA, GMPS, GNAI1, GNAI2,
GNAI3, GNAS, GNB2, GNG12, GNL3, GNS, GOLGA2, GOLGB1, GORASP1, GPC4, GPC6, GPI, GPRC5A, GRB2, GRPEL1, GRSF1, GRWD1, GSK3A, GSK3B, GSN, GSTP1, GTF2I, GTF3C3, GTPBP4, GUCY2F,
GUSB, GYG1, GYS1, H1-0, H1-1, H1-10, H1-2, H2AC12, H2AC13, H2AC14, H2AC19, H2AC20, H2AC25, H2AC4, H2AC6, H2AC7, H2AJ, H2AX, H2AZ2, H2BC11, H2BC12, H2BC12L, H2BC13, H2BC14, H2BC15,
H2BC17, H2BC18, H2BC21, H2BC26, H2BC3, H2BC5, H2BC7, H2BC9, H4C6, HACD3, HADHA, HADHB, HAT1, HDAC1, HDAC5, HDAC6, HEBP1, HERC2, HEXA, HIBCH, HLA-B, HMGB1, HNRNPA0, HNRNPA1, HNRNPA1L2,
HNRNPA2B1, HNRNPA3, HNRNPAB, HNRNPC, HNRNPCL1, HNRNPD, HNRNPDL, HNRNPF, HNRNPH1, HNRNPH2, HNRNPH3, HNRNPK, HNRNPL, HNRNPM, HNRNPR, HNRNPU, HNRNPUL1, HNRNPUL2, HP1BP3, HPRT1, HRNR, HSD17B10, HSD17B4, HSDL2, HSP90AA1,
HSP90AA2P, HSP90AB1, HSP90AB2P, HSP90B1, HSPA13, HSPA1B, HSPA1L, HSPA4, HSPA4L, HSPA5, HSPA6, HSPA7, HSPA8, HSPA9, HSPB1, HSPD1, HSPE1, HSPH1, HTATSF1, HUWE1, HYOU1, IARS1, ICAM1, IDS, IGF2BP1,
IGF2BP2, IGF2BP3, IGF2R, IGHG2, IGHM, IGKV1-5, IKBKE, ILF2, ILF3, IMPDH2, IPO5, IPO7, IQCB1, IQGAP1, IQGAP2, IQSEC1, IRGQ, IRS4, ITGA3, ITGA5, ITGAV, ITGB1, ITGB4, JUP, KARS1,
KBTBD6, KCNH2, KEAP1, KHDRBS1, KHSRP, KIF14, KIF3C, KLB, KLHL12, KLHL42, KPNA2, KPNB1, KRT1, KRT10, KRT13, KRT14, KRT15, KRT16, KRT17, KRT18, KRT19, KRT2, KRT24, KRT27, KRT3,
KRT31, KRT33B, KRT35, KRT4, KRT5, KRT6A, KRT6B, KRT6C, KRT7, KRT71, KRT73, KRT75, KRT76, KRT77, KRT78, KRT8, KRT80, KRT82, KRT85, KRT9, KTN1, KYAT3, L1CAM, LAMA5, LAMB2,
LAMC1, LAMP1, LAMP2, LANCL1, LARP1, LARP4B, LARS1, LDHA, LDHB, LETM2, LGALS1, LGALS3, LGALS7B, LGMN, LIMA1, LIMD1, LIN7A, LLGL1, LMNA, LNPEP, LRRC15, LRRC47, LRRFIP2, LSM2, LTV1,
LUC7L2, LYAR, LYZ, M6PR, MAGED2, MAN2B1, MAP1A, MAP1B, MAP1LC3A, MAP1LC3B, MAP1S, MAP3K1, MAP3K11, MAP3K8, MAP4, MAP7D1, MAPK14, MAPK8, MARCKS, MARK1, MARK2, MARK3, MARK4, MARS1, MAT2A,
MATR3, MCCC2, MCM3, MCM5, MDH2, MDN1, MELK, MET, MIF, MLEC, MMP2, MOGS, MOV10, MPP2, MRE11, MRPL12, MRPS11, MRPS14, MRPS22, MSH6, MSI2, MSN, MTAP, MTHFD1, MTHFD1L,
MTPN, MTREX, MVP, MYBBP1A, MYCBP2, MYH9, MYL6, MYO1B, MZT2A, MZT2B, NACA, NAP1L1, NAP1L4, NAT10, NAXE, NBPF8, NBR1, NCBP1, NCEH1, NCOA5, NCOA7, NCSTN, NEDD1, NEDD4, NEDD8,
NEFH, NEK1, NEK9, NFKB1, NFU1, NID1, NIF3L1, NIP7, NIPSNAP1, NIPSNAP2, NISCH, NKRF, NME1, NOC3L, NOM1, NOMO1, NONO, NOP2, NOS2, NPC1, NPM1, NQO2, NSMAF, NSUN2, NUAK1,
NUCLEOLIN, NUDT1, NUDT16L1, NUDT21, NUMA1, NUP107, NUP133, NUP160, NUP210, NUP214, NUP37, NUP43, NUP85, NUP88, NUP98, NXF1, OAT, OSBPL3, P3H1, P4HA1, P4HA2, P4HB, P4HTM, PABPC1, PABPC4,
PABPN1, PACS1, PAICS, PAIP2, PARP1, PCBD1, PCBP1, PCBP2, PCID2, PCMT1, PCNA, PCYOX1, PDCD6, PDCD6IP, PDHB, PDIA3, PDIA4, PDIA6, PDPK1, PDXK, PEBP1, PEF1, PFKP, PFN1, PFN2,
PGAM2, PGK1, PHB1, PHB2, PHGDH, PHLDB3, PIGK, PIGR, PIGS, PIGT, PIK3CA, PIK3CB, PIK3R1, PIK3R2, PIK3R3, PIM1, PIP, PJA2, PKM, PKN1, PKN2, PKP1, PLA2G15, PLEC, PLOD1,
PLOD2, PLOD3, PLRG1, PLS3, PLXNB2, PODXL2, POF1B, POFUT1, POFUT2, POFUT4, POLR1A, POLR1C, POLR2A, POLR2E, PPA1, PPIA, PPIC, PPL, PPP1CC, PPP2CA, PPP2CB, PPP2R1A, PPP2R2B, PPP3CB, PPT1,
PRDX1, PRDX2, PRDX3, PRDX4, PRDX6, PRH2, PRICKLE3, PRKAA1, PRKAA2, PRKAB1, PRKAB2, PRKACA, PRKAG1, PRKAG2, PRKAR2A, PRKCA, PRKCD, PRKCI, PRKCSH, PRKCZ, PRKDC, PRKRA, PRMT1, PRMT5, PRPF19,
PRPF38B, PRPF39, PRPF4, PRPF6, PRPF8, PRPH, PRRC2C, PSAP, PSMA2, PSMA4, PSMA6, PSMA7, PSMB1, PSMB2, PSMB3, PSMB4, PSMB5, PSMC1, PSMC2, PSMC3, PSMC4, PSMC5, PSMC6, PSMD1, PSMD11,
PSMD12, PSMD13, PSMD2, PSMD3, PSMD4, PSME3, PSPC1, PTBP1, PTGES2, PTK2B, PUF60, PURA, PWP1, PYGL, QARS, QPCT, RAB11B, RAB11FIP5, RAB15, RAB1A, RAB33B, RAB39A, RAB3GAP2, RAB7A, RACK1,
RAD50, RAE1, RALY, RAN, RANBP2, RANBP6, RANGAP1, RARS1, RASSF1, RASSF5, RAVER1, RBBP4, RBBP6, RBBP7, RBM12B, RBM14, RBM15, RBM15B, RBM22, RBM28, RBM3, RBM34, RBM39, RBM4B, RBMX,
RBMXL2, RCBTB1, RCC2, RCN1, RCN2, RDX, RECQL, RELA, RFC1, RFC2, RFC4, RFC5, RMDN1, RNF126, RNMT, RNPS1, RO60, RPA2, RPF2, RPL10, RPL10A, RPL10L, RPL11, RPL12, RPL13,
RPL13A, RPL14, RPL15, RPL17, RPL18, RPL18A, RPL19, RPL21, RPL22, RPL23, RPL23A, RPL24, RPL26L1, RPL27, RPL27A, RPL28, RPL3, RPL30, RPL31, RPL34, RPL35A, RPL36, RPL37A, RPL38, RPL4,
RPL5, RPL6, RPL7, RPL7A, RPL7L1, RPL8, RPLP0, RPLP1, RPLP2, RPN1, RPN2, RPS10, RPS11, RPS12, RPS13, RPS14, RPS15A, RPS16, RPS17, RPS18, RPS19, RPS2, RPS20, RPS21, RPS23,
RPS24, RPS25, RPS26, RPS27, RPS28, RPS29, RPS3, RPS3A, RPS4X, RPS5, RPS6, RPS6KA1, RPS6KA3, RPS6KA4, RPS6KA6, RPS7, RPS8, RPS9, RPSA, RPTN, RRBP1, RRP1, RRS1, RSL1D1, RTCB,
RTN4RL2, RTRAF, RUVBL1, RUVBL2, S100A11, S100A16, S100A4, S100A8, S100A9, SACK1B, SACK1H, SAFB, SAFB2, SAMHD1, SCARB1, SCARB2, SDHA, SDHB, SEC13, SEC23A, SEC23B, SEC24A, SEC24B, SEC24C, SEC61A1,
SEH1L, SEL1L, SELE, SERBP1, SERPINA1, SERPINB12, SERPINB13, SERPINB2, SERPINB3, SERPINB4, SERPINH1, SET, SETD3, SF3A1, SF3B1, SF3B2, SF3B3, SF3B4, SFN, SFPQ, SGPL1, SGSH, SHMT1, SIAE, SIK2,
SIK3, SLC16A1, SLC25A13, SLC25A3, SLC25A4, SLC25A5, SLC25A6, SLC3A2, SLK, SMARCA4, SMARCB1, SMARCC1, SMARCC2, SMC1A, SMC2, SMC4, SNRNP200, SNRNP27, SNRNP40, SNRNP70, SNRPA, SNRPA1, SNRPB, SNRPB2, SNRPC,
SNRPD1, SNRPD2, SNRPD3, SNRPE, SNRPF, SNRPG, SOD2, SOX2, SPR, SPTAN1, SPTBN1, SQSTM1, SRP14, SRP9, SRPK1, SRPX, SRRM2, SRRT, SRSF1, SRSF10, SRSF11, SRSF2, SRSF3, SRSF4, SRSF5,
SRSF7, SRSF9, SSB, SSBP1, SSR1, SSR4, STAU1, STBD1, STIP1, STK10, STK3, STK33, STK4, STOM, STRAP, STRBP, STT3A, STT3B, SUB1, SUMF1, SUMF2, SUN2, SUPT16H, SURF4, SYK,
SYNCRIP, SYNE1, TAB2, TAF15, TAGLN2, TANK, TARDBP, TBC1D15, TBC1D2B, TBK1, TBKBP1, TCP1, TECR, TEFM, TENM3, TEX10, TF, TFG, TFRC, TGM1, TGM3, THOC2, THOC6, TIA1, TIAL1,
TIMM50, TKT, TMC1, TMED10, TMED2, TMED4, TMED7, TMED9, TMEM160, TMOD3, TMX3, TNIK, TNK1, TNK2, TNPO1, TNRC6B, TOP1, TOR1A, TOR1B, TP53BP1, TPBG, TPI1, TPP1, TPR, TRA2A,
TRADD, TRAP1, TREML2, TRIM21, TRIM28, TRIM41, TRIM45, TSLIG3A, TSPEAR, TSR1, TSR2, TTBK2, TTN, TUBA1A, TUBA1B, TUBA1C, TUBA3C, TUBA4A, TUBB, TUBB1, TUBB2A, TUBB3, TUBB4A, TUBB4B, TUBG1,
TUBG2, TUBGCP2, TUBGCP3, TUBGCP4, TUBGCP5, TUBGCP6, TUFM, TUT4, TXN, TXNDC12, TXNDC15, TXNDC5, U2AF1, U2AF2, U2SURP, UBA5, UBA52, UBC, UBD, UBE2L3, UBE3A, UBE4B, UBR1, UBR2, UBR4,
UBR5, ULK3, UNC80, UPF1, UTRN, VAT1, VCL, VCP, VDAC2, VIM, VPS35, VPS37C, VSIG8, VTN, WBP2, WDFY3, WDR11, WDR26, WDR45B, WDR48, WDR5, WDR6, WDR62, WDR77, XPNPEP3,
XPO1, XRCC5, XRCC6, XRN1, XRN2, YAE1, YBEY, YBX1, YBX3, YLPM1, YTHDC2, YTHDF2, YWHAB, YWHAE, YWHAG, YWHAQ, YWHAZ, ZC3H4, ZC3HAV1L, ZCCHC8, ZNF207, ZNF326, ZNF510, ZNF638

Link: http://www.ncbi.nlm.nih.gov/gene/3959
